# detection of nodal flow (GO:0003127)

Organism: Homo sapiens
Source: miEAA, GO Annotations indirect mature

microRNAs (6):
- hsa-miR-106b-5p
- hsa-miR-26b-5p
- hsa-miR-93-5p
- hsa-miR-17-5p
- hsa-miR-21-5p
- hsa-miR-1-3p
